# frontometaphyseal dysplasia

Organism: Homo sapiens
Source: GenCC gene-disease validity submissions

Genes (2):
- FLNA (filamin A): supportive (autosomal dominant, Orphanet) PMID:16596676 PMID:16835913
- MAP3K7 (mitogen-activated protein kinase kinase kinase 7): strong (autosomal dominant, Illumina) PMID:20552513 PMID:25418008; supportive (autosomal dominant, Orphanet) PMID:27426733

Identifier: MONDO:0015942
